homocarnosine synthase activity
Bos taurus, Gene Ontology annotations

Catalysis of the reaction: gamma-aminobutyric acid + L-histidine + ATP = H+ + homocarnosine + ADP + hydrogenphosphate.

Identifier: GO:0102102
Parent terms: is a acid-amino acid ligase activity
Aspect: molecular function
Evidence codes: IBA biological aspect of ancestor; IEA electronic annotation

Genes annotated directly (1):
- CARNS1 (carnosine synthase 1): enables, IBA; IEA
